# MP_ABNORMAL_CIRCULATING_FACTOR_VIII_LEVEL

Organism: Mus musculus
Source: MSigDB 2026.2.Mm, Mammalian Phenotype Ontology

aberrant levels of the antihemophilic factor that is part of the factor VIII/von Willebrand factor complex; it is produced in the liver and acts in the intrinsic pathway of blood coagulation; it serves as a cofactor in factor X activation and this action is markedly enhanced by small amounts of thrombin

Members (6):
- Bmal1 (basic helix-loop-helix ARNT like 1)
- F3 (coagulation factor III, tissue factor)
- Kif13b (kinesin family member 13B)
- Lman1 (lectin, mannose-binding, 1)
- Mcfd2 (multiple coagulation factor deficiency 2)
- Mgat4b (mannoside acetylglucosaminyltransferase 4, isoenzyme B)

Exact source: MP:0012327
